GO term: external genitalia morphogenesis
Species: Drosophila melanogaster
Database: Gene Ontology annotations
Description: The process in which the anatomical structures of the external genitalia are generated and organized. The external genitalia are the outer sex organs, such as the penis or vulva in mammals.
Identifier: GO:0035261
Parent terms: is a genitalia morphogenesis
Aspect: biological process
Evidence codes: IMP mutant phenotype

Genes annotated directly (1):
- Abd-B (Abdominal B): involved in, IMP PMID:16319117
